Organism: Homo sapiens
Source: ChEA3 tissue library, cervix
Content: genes co-expressed with the factor in samples of this tissue

Co-expressed genes (300):
RP11-313M3.1, PAGE1, ISM1, RP5-1052I5.2, CSAG4, MAPK4, MAGEA12, BPIFA2, SYT7, HOXC4, SYPL2, FYN, NPTX1, CD70, LAMA1, BPIFB4, RPRM, AF277315.13, TLE2, SGCA, DLX3, HPD, HOXD4, WNT6, HOMER2P1,
INPP5J, MMP15, NPY4R, NXPH4, PRRX2, RTN2, MIR1199, POLRMTP1, OAF, DNAJC6, IGSF8, HSPB7, RP11-342M3.2, EVI5L, CH507-9B2.2, HOXD9, USP2, ENTPD2, DNMT3B, DNMT3L, CTSZ, SNCG, STOX2, IGHVII-44-2, RTN4RL1,
DISP1, S1PR5, CHCHD10, ZNF831, LRFN1, PSD2, CTAG2, KREMEN2, LDB1, REEP6, HOXD10, NLGN4X, TRIM3, FOXL2, BCL6B, ADAMTSL5, NKX2-1, DMAP1, MNX1, ERG, CSAG1, SLC43A3, FAM229A, EFNA2, CTD-2008P7.6,
CYCSP6, RP11-30H9.1, FOXO6, FAM171A2, ZNF77, BAMBI, RP11-520B13.8, CAMK2N2, AL034550.1, ROGDI, CA11, AC023491.2, RSAD1, NPY4R2, OVGP1, NKX2-8, RTN4R, LRRC26, GAS2L2, CHAD, SLC7A5, AC003006.7, ATAT1, ATOH8, ELOVL3,
ACO2, OTOF, RP11-419C19.3, MLF2, ATP6V1G2, DUSP16, CXXC1, NCAM2, ZGLP1, DRC4, PDXP, CTD-2200P10.1, BAHCC1, HHIPL2, RCN3, EPOR, SOHLH2, PCYOX1L, CTXN1, TRIM6-TRIM34, DLG2, MAGOH2P, IRX3, SORCS2, RP5-891H21.5,
SLC25A1, ADCY10, UNC5A, PRG2, RBMXL2, DLX1, UNK, EMC6, SELENOM, UNC119, MRPL23, TSEN54, TFAP2A, P3H2, CBFA2T3, C6orf136, ISCU, CLDND2, CTD-2410N18.5, PRRT1, ABCA4, GPER1, SDF2L1, CD19, ICAM5,
FDXR, HOXC6, RP5-875O13.7, C20orf202, CEBPA, GAMT, AMIGO1, AC009336.19, CBX8, RP5-1061H20.3, FAM8A6P, EGLN1P1, NR1H3, IRX5, ALKBH7, TMEM37, MRPL41, TMEM178B, RP11-80H5.5, SH3GL2, ACSF2, RP11-446E24.4, GATA5, PLIN4, PGP,
CACNB2, CTB-162E12.1, RP11-529A4.4, IGHV3-41, CBX4, ACTL8, CTD-2134P3.2, GPX4, TLE6, ANKRD13B, MAPK11, YIF1B, PLPPR2, TESK1, TEX15, TMEM160, HEY2, NRARP, FZD2, RP11-10I6.2, SELENOO, TRGV9, ESPNP, TMEM120A, CACNG3,
SYNGR3, WBP2, CRELD2, CALY, NLGN2, HRCT1, RP1-169K13.3, CTD-3148I10.9, MCIDAS, SOX18, RTN4RL2, GJD3, ROR2, GCAT, SAT2, ASIC3, EEF1DP5, FBXL15, BARX1, SEC31A, OR2S1P, PKDCC, PARP3, NDUFAF8, ATP6V0C,
PRR7, PRSS56, OR6A2, NICOL1, ADORA1, CBX2, PVRIG2P, DCXR, RP11-638I8.1, RHOBTB1, NDUFB10, SIRT4, MRPS34, IL11RA, BRINP3, NAA38, RP11-425L10.1, SPDYC, SYCE3, TUBBP10, INO80B, RAB11FIP3, KLF18, FAM234A, BSG,
GALR3, MPV17L2, ELANE, COQ2, RS1, ADM5, TLX3, DLX2, METTL26, ATP2A1, RP11-446H18.1, RP11-352E6.2, CYB5R3, GORAB, SOX12, KITLG, CTC-554D6.1, GPC2, OR10AD1, NIPSNAP1, DHRS12, CKMT1A, AC007386.3, SRIP3, HYAL1,
MGAT5B, BCL9, MRPL55, CITED4, ZBTB22, SLC25A22, AC009299.5, CDK18, CXorf58, EPOP, FAM78A, MAPRE3, UST, LGALS3BP, ABHD6, CPLX1, ENPEP, NME4, URGCP-MRPS24, CCNO, CCER2, AC009065.1, SMIM1, C19orf81, BOD1P1

Transcription factor: HOXD11 (homeobox D11)
